autosomal recessive spinocerebellar ataxia 25
Xenopus laevis, Alliance of Genome Resources disease annotations

An autosomal recessive cerebellar ataxia that has material basis in homozygous mutation in the ATG5 gene on chromosome 6q21.

Identifier: DOID:0080259
Synonyms: SCAR25
Parent terms: is a autosomal recessive cerebellar ataxia
Evidence codes: IEA electronic annotation

Associated genes (1):
- atg5.L (autophagy related 5 L homeolog): implicated via orthology, IEA based on ATG5 (Hsa)
